Organism: Bos taurus
Source: Gene Ontology annotations
Aspect: molecular function
Evidence codes: ISS sequence or structural similarity

Genes annotated directly (1):
- SLC39A4 (solute carrier family 39 member 4): enables, ISS

GO term: zinc ion sensor activity
Binding to and responding, e.g. by conformational change, to changes in the cellular level of zinc.
Identifier: GO:0106219
Parent terms: is a metal ion sensor activity
